Heyn-Sproul-Jackson Syndrome
Rattus norvegicus, Rat Genome Database disease ontology annotations

Identifier: DOID:9005184
Synonyms: HESJAS
Parent terms: is a microcephaly; is a Growth Disorders; is a Developmental Disabilities
Evidence codes: ISO sequence orthology

Genes annotated directly (1):
- Dnmt3a (DNA methyltransferase 3 alpha): ISO from OMIM; ISO from ClinVar PMID:23849776
